# curved microtubules

Organism: Schizosaccharomyces pombe
Source: PomBase single-locus phenotype annotations

A physical cellular phenotype observed in the vegetative growth phase of the life cycle in which cells form microtubules that are curved, i.e. follow a smooth bend rather than a straight line.

Genes whose perturbation gives this phenotype (12):
- isp3 (protein isp3): isp3+ (wild_type, Overexpression, microscopy) PMID:15797925
- gbs1 (glucosidase II beta subunit Gbs1): gbs1+ (wild_type, Overexpression, microscopy) PMID:15797925
- slt1 (protein slt1): slt1+ (wild_type, Overexpression, microscopy) PMID:15797925
- cop1 (coatomer alpha subunit protein): cop1+ (wild_type, Overexpression, microscopy) PMID:15797925
- mcp1 (protein mcp1): mcp1delta (deletion, microscopy) PMID:15797925
- nup45 (FG-nucleoporin Nup45): nup45+ (wild_type, Overexpression, microscopy) PMID:15797925
- mas5 (DNAJ domain-containing protein Mas5): mas5delta (deletion, microscopy) PMID:15797925
- SPOM_SPBC543.02C (TPR domain protein, DNAJC7 family): SPBC543.02c+ (wild_type, Overexpression, microscopy) PMID:15797925
- SPOM_SPBC16E9.02C (CUE domain protein): SPBC16E9.02c+ (wild_type, Overexpression, microscopy) PMID:15797925
- kgd1 (alpha-ketoglutarate dehydrogenase): kgd1+ (wild_type, Overexpression, microscopy) PMID:15797925
- aat1 (amino acid permease): aat1+ (wild_type, Overexpression, microscopy) PMID:15797925
- vps52 (GARP complex subunit Vps52): vps52+ (wild_type, Overexpression, microscopy) PMID:15797925

Further genes annotated to more specific terms (19):
klp8, mto2, alp16, mto1, rgf1, rsp1, mor2, amo1, alp4, rst2, tea1, nak1, gtb1, alp7, klp6, alp6, klp5, pmo25, tea4

Identifier: FYPO:0004862
Synonyms: curved microtubules during vegetative growth
Parent terms: is a abnormal microtubule cytoskeleton morphology during vegetative growth
Child terms with annotated genes: curved interphase microtubules (20)
